Cell type: Germ cell, Undefined
Species: Mus musculus
Database: CellMarker 2.0
Cell Ontology: CL:0000586
Papers: Bones Morphogenic Protein-4 and retinoic acid combined treatment comparative analysis for in vitro differentiation potential of murine mesenchymal stem cells derived from bone marrow and adipose tissue into germ cells. Microscopy research and technique 2017 (PMID 28921810)
Tissue: Undefined
Condition: normal

Marker genes (4):
- Stra8 (stimulated by retinoic acid gene 8): experiment (PMID 28921810)
- Sycp3 (synaptonemal complex protein 3): reported as Scp3; experiment (PMID 28921810)
- Ddx4 (DEAD box helicase 4): reported as Mvh; experiment (PMID 28921810)
- Dazl (deleted in azoospermia-like): experiment (PMID 28921810)
